Organism: Homo sapiens
Source: KEA3, GTEx.coexp library
Content: genes co-expressed with the kinase across GTEx samples

Co-expressed genes (300):
ZNF845, RECQL, PUS10, RHBDD1, ZNF284, METTL14, ABCE1, GORAB, CDK4, BIRC6, EDA2R, ZSCAN20, BTBD7, NUDCD1, TMX1, NMD3, LNPEP, ERAP1, POLK, PALM2AKAP2, CASP8AP2, CTDSPL2, PRKDC, PRPF40A, MYSM1,
ICE2, MRE11, VIRMA, WDR36, TGS1, ZNF28, ARNT, ZNF852, MTREX, RBM7, YY2, RAD50, FBH1, ZNF283, ZSCAN23, PRIMPOL, TAS2R5, EPG5, DSE, PCDHGB4, ZNF337-AS1, NUP54, TARS1, METTL15, BTN2A3P,
AQR, ZNF805, PDS5A, ZNF765, CWC22, SMAD5, TAF2, SCAF11, YTHDF3, METTL18, PRRC1, DDX18, POGLUT1, MTX3, ZC3H7A, STAG1, POLR2B, EIF2A, SLC38A2, FKTN, DNAJC13, CYP7B1, N4BP2, ZNF619, NHLRC2,
TYW3, MANEA, RBM27, SLC30A6, ALG11, SNORA4, UTP23, SMARCAD1, SLC43A3, ZNF292, DEK, NUP160, ZNF81, PI4K2B, PSMD5, TASOR2, PALB2, PCDHGA7, CGGBP1, TRIM56, EEA1, NANP, EIF3E, LSM8, IARS1,
HMGXB4, KRR1, ZNF813, PPIG, SEC24B, YME1L1, TAS2R31, TAF1, PAXIP1-AS2, UTP20, ZNF417, CHD9, TAF1B, GOPC, GTF3C3, ZNF354C, FAM120A, ZNF347, PRP4K, HEATR1, FPGT, PRRC2C, MGAT2, SLC16A1-AS1, NPM1,
REST, SLX4IP, ZNF45, MBTPS2, SIKE1, MTERF1, TGDS, RBAK, PGBD4, MFN1, LYSMD3, SHLD2, NOC3L, CCDC122, CCNG1, ZCCHC9, KLHL9, ITPRIPL2, TRMT13, WASHC4, ZZZ3, GPHRB, ZNF670-ZNF695, LMAN1, NUP205,
UBE4A, LATS1, MTDH, ZNF322, ZNF567, DTWD1, GABPA, LAMC1, ZNF264, ZNF225, ZNF625, CCAR1, NIPBL, CDC23, SNRNP48, KIAA1586, ZNF480, ALG10B, TEFM, AMMECR1L, QSER1, RBM12, ZNF383, ETAA1, TRAM1,
C5orf15, SRP72, MED17, POMK, WDR11, ZNF699, SEC31A, CHAMP1, NUP153, SMC5, GXYLT1, POGLUT2, CERS6, RBM12B, TMX3, POLH, ZBED6, ZNF550, DHX15, G3BP1, TMA16, SLC30A5, PCID2, ZNF234, GART,
FBXW8, LNCTAM34A, UTP15, DBR1, FAM156B, SCAF8, DENND4C, FBXO22, COPB1, MTAP, ZNF665, WDR75, MON2, WARS2, SKIC3, ZMYM1, TRIP11, ZNF26, RRAS2, RIC1, POLR1F, ALG10, ZNF654, DCAF17, NPAT,
UBR5, ZBTB1, SEC23IP, ZNF573, SEC14L1P1, LRRC69, EIF2S3, RAB3GAP2, ZCCHC4, ZXDA, ZNF224, PBRM1, RIOK2, TNFRSF10B, PKN2, OCLM, MED1, CALU, PCDHGB3, WDFY1, NOL11, NOL8, PTAR1, TRAM2, FAM133B,
WRN, SLC60A2, QNG1, SHQ1, ZNF12, QTRT2, WARS2-AS1, XPC, ZSCAN12, ZC3HAV1L, ZNF791, SPTY2D1, SHPRH, THOC2, GANAB, TTC27, ZNF180, ZNF32-AS2, POFUT1, AP3M1, U2SURP, NOM1, ZNF808, TAF1A, MDFIC,
AASDH, NCOA3, ZNF155, PHC3, DHX33, ZNF84, ANAPC1, SYNCRIP, ZNF850, TNPO1, UXT-AS1, DIS3, ZNF718, NFAT5, SRSF10, ZNF221, ASCC3, TMEM267, CYB5R5, STT3A, EIF2AK4, ZNF623, ZNF268, KRIT1, ATP11C

Kinase: TRPM7 (transient receptor potential cation channel subfamily M member 7)
